Pathway: Dibucaine Action Pathway
Species: Mus musculus
Database: SMPDB, Enrichment Map gene sets
Identifier: SMP0000396
Note: members projected from human orthologs

Genes (25):
Adra1a, Atp1a1, Atp1a2, Atp1a3, Atp1b1, Atp1b2, Atp1b3, Cacna1a, Cacna2d2, Cacnb1, Chrna4, Chrnb2, Drd1, Grin1, Grin2a, Htr1a, Kcnd2, Oprm1, Pcsk2, Pomc, Scn10a, Scn1b, Slc6a2, Slc6a3, Slc6a4
